# positive regulation of cell communication (GO:0010647)

Organism: Danio rerio
Source: FishEnrichr library GO Biological Process 2018
Set type: genes annotated to a Gene Ontology biological process

Genes (9):
- clstn1 (calsyntenin 1)
- clstn2a (calsyntenin 2a)
- clstn3 (calsyntenin 3)
- rims1b (regulating synaptic membrane exocytosis 1b)
- rims2a (regulating synaptic membrane exocytosis 2a)
- rims2b (regulating synaptic membrane exocytosis 2b)
- rims3 (regulating synaptic membrane exocytosis 3)
- rims4 (regulating synaptic membrane exocytosis 4)
- si:ch211-276c2
